Gene list: mitochondrion-associated adherens complex
Species: Homo sapiens
Database: Harmonizome dataset COMPARTMENTS Text-mining Protein Localization Evidence Scores 2025
Link: http://amigo.geneontology.org/amigo/term/GO:0097423
Set type: cellular component
Association: protein-cellular component associations from automated text-mining of biomedical literature
Measurement: association by text-mining

Genes (54):
KIF21B, BICD1, KIF1A, SNPH, SYT4, KIF3A, ARHGEF7, NIPAL4, STIM2, DBN1, NIPA1, TBCD, SYBU, SYN1, FXR2, SYT1, SRCIN1, MAPRE3, SPAST, PACSIN1, FXR1, FMR1, MAP1B, ANK2, STMN1,
DNAL1, TPPP, OTOF, CALML4, CALML6, CALML5, CALML3, CALM3, STIM1, UNC13A, HCLS1, EXOC4, CTTN, GNAO1, LLGL1, FBF1, MPP2, PICALM, CACNA1B, TARDBP, ORAI1, GPHN, BMPR2, MAPT, MYH14,
STX1A, L1CAM, SYN3, SYN2
